GO term: microglial cell proliferation
Species: Macaca mulatta
Database: Gene Ontology annotations
Description: The expansion of a microglial cell population by cell division.
Identifier: GO:0061518
Parent terms: is a glial cell proliferation; is a macrophage proliferation
Aspect: biological process
Evidence codes: IEA electronic annotation

Genes annotated directly: involved in, IEA (6):
- CLU (clusterin)
- CSF1 (colony stimulating factor 1)
- CSF1R (colony stimulating factor 1 receptor)
- CX3CL1 (C-X3-C motif chemokine ligand 1)
- IL33 (interleukin 33)
- TREM2 (triggering receptor expressed on myeloid cells 2)
